regulation of mast cell activation
Homo sapiens, Harmonizome dataset GO Biological Process Annotations 2023

Any process that modulates the frequency, rate, or extent of mast cell activation. (Gene Ontology, GO_0033003)

Link: http://amigo.geneontology.org/amigo/term/GO_0033003
Set type: biological process
Association: gene-biological process associations from curated gene annotations
Measurement: association by literature curation

Genes (10):
CD84 CD226 CRLF2 PLSCR1 NECTIN2 MILR1 LYN HAVCR1 CD300LF TSLP
